Disease: plague
Species: Danio rerio
Database: Alliance of Genome Resources disease annotations
Description: A primary bacterial infectious disease that results in infection, located in lymph node, located in vasculature or located in lungs, has material basis in Yersinia pestis, which is transmitted by oriental rat flea (Xenopsylla cheopis) infected by feeding on rodents and other mammals, transmitted by air, transmitted by direct contact or transmitted by ingestion of contaminated undercooked food.
Identifier: DOID:3482
Synonyms: Black Plague; black plagues; Meningeal Plague; Meningeal Plagues; Pulmonic Plague; pulmonic plagues
Parent terms: is a primary bacterial infectious disease; is a Yersinia Infections
Evidence codes: IEA electronic annotation

Associated genes (4):
- ccr11.1 (chemokine (C-C motif) receptor 11.1): implicated via orthology, IEA based on Ccr5 (Rno)
- il17a/f1 (interleukin 17a/f1): marker via orthology, IEA based on Il17a (Rno)
- il17a/f2 (interleukin 17a/f2): marker via orthology, IEA based on Il17a (Rno)
- il17a/f3 (interleukin 17a/f3): marker via orthology, IEA based on Il17a (Rno)
